GO0042974 retinoic acid receptor binding
Homo sapiens, miEAA, miRWalk GO mature

microRNAs (37):
- hsa-let-7a-5p
- hsa-let-7b-5p
- hsa-let-7e-5p
- hsa-miR-10a-5p
- hsa-miR-124-3p
- hsa-miR-125b-5p
- hsa-miR-1301-3p
- hsa-miR-149-5p
- hsa-miR-155-5p
- hsa-miR-16-5p
- hsa-miR-17-3p
- hsa-miR-186-5p
- hsa-miR-18a-3p
- hsa-miR-193b-3p
- hsa-miR-197-3p
- hsa-miR-205-5p
- hsa-miR-21-3p
- hsa-miR-222-3p
- hsa-miR-23b-3p
- hsa-miR-26a-5p
- hsa-miR-26b-5p
- hsa-miR-296-3p
- hsa-miR-30c-5p
- hsa-miR-324-3p
- hsa-miR-331-3p
- hsa-miR-335-5p
- hsa-miR-346
- hsa-miR-423-5p
- hsa-miR-484
- hsa-miR-615-3p
- hsa-miR-671-5p
- hsa-miR-744-5p
- hsa-miR-877-3p
- hsa-miR-877-5p
- hsa-miR-92a-3p
- hsa-miR-96-5p
- hsa-miR-98-5p
